Organism: Homo sapiens
Source: DSigDB
Evidence: text mining of abstracts

Genes named with it (26):
- CDT1 (chromatin licensing and DNA replication factor 1): PMID 23596534, 22679290, 21372410, 21372410, 22056557, 23435914
- DECR1 (2,4-dienoyl-CoA reductase 1): PMID 19959367, 21169695, 22550069, 20109439, 22339467, 22926582
- RNASEH2A (ribonuclease H2 subunit A): PMID 22406316, 20578144, 22644775, 23893078, 22435666
- MAOB (monoamine oxidase B): PMID 23064431, 22071524, 22071524, 21992679, 21992679, 21554916
- TXN (thioredoxin): PMID 20378991, 20621065, 22926582, 23053072, 22806013, 24274902
- TNF (tumor necrosis factor): PMID 20030669, 20030669, 21837358, 22486562, 23300732, 23519470
- ROS1 (ROS proto-oncogene 1, receptor tyrosine kinase): PMID 21651451, 22068500, 19800017, 19551893, 20108952, 24590062
- SLC26A1 (solute carrier family 26 member 1): PMID 21335006, 21335006, 23240649, 20399199, 21762045, 20035715
- CBR1 (carbonyl reductase 1): PMID 23133646, 22266778, 22266778, 23295225, 23295225, 22217270
- CYCS (cytochrome c, somatic): PMID 20199579, 20332775, 23875252, 21833601, 23000244, 22703342
- CASP3 (caspase 3): PMID 23000882, 22570222, 24234419, 21453688, 23875252, 21472317
- MPO (myeloperoxidase): PMID 23000882, 22392610, 20621065, 21833601, 24385479, 24144048
- YAP1 (Yes1 associated transcriptional regulator): PMID 22750190, 20586276, 23339633, 20073031, 20680535, 23893078
- SOD1 (superoxide dismutase 1): PMID 23515486, 22279579, 23295749, 24516431, 20487287, 20737429
- HEBP1 (heme binding protein 1): PMID 22308036, 23145493, 24363998, 24363998, 20932822
- NDUFA5 (NADH:ubiquinone oxidoreductase subunit A5): PMID 24862793, 24497186, 23240649, 20378991, 23136774, 24365956
- REXO1L1P (REXO1 like 1, pseudogene): PMID 22618151, 20378991, 22036013, 23124348, 21818608, 22806013
- PRDX1 (peroxiredoxin 1): PMID 20797444, 22392610, 22392610, 23053072, 23053072, 21689642
- BCL2 (BCL2 apoptosis regulator): PMID 22809424, 23875252, 21472317, 23202441, 24175842
- EPHB2 (EPH receptor B2): PMID 21651451, 24012927, 21453688, 22450688, 23300732
- AOX1 (aldehyde oxidase 1): PMID 22559212, 24406683, 20219653, 22404107, 20955753
- SLC7A1 (solute carrier family 7 member 1): PMID 23515486, 21658106, 24939687, 24234419, 21555272, 21762045
- ATP8A2 (ATPase phospholipid transporting 8A2): PMID 22704396, 21641548, 21247623, 22138819, 23046812, 22644775
- PRDX5 (peroxiredoxin 5): PMID 24209891, 20797444, 19840868, 22036013, 22926582, 24866946
- SOD2 (superoxide dismutase 2): PMID 20487287, 23339633, 19819231, 20707985, 24678915
- ABCA1 (ATP binding cassette subfamily A member 1): PMID 24633371, 21651451, 21453688, 22906494, 22906494, 22902811

Compound: Menadione sodium bisulfite
